# Abnormal Freezing Behavior (MP:0020420)

Organism: Mus musculus
Source: Enrichr library KOMP2 Mouse Phenotypes 2022
Set type: genes associated with a phenotype
Resource: https://www.mousephenotype.org/

Genes (22):
- Ap4e1 (adaptor-related protein complex AP-4, epsilon 1)
- Arb2a (ARB2 cotranscriptional regulator A)
- Arid1b (AT-rich interaction domain 1B)
- Bphl (biphenyl hydrolase like)
- Cacna2d1 (calcium channel, voltage-dependent, alpha2/delta subunit 1)
- Casq1 (calsequestrin 1)
- Cdk8 (cyclin dependent kinase 8)
- Fut4 (fucosyltransferase 4)
- Fzd1 (frizzled class receptor 1)
- Hs3st3b1 (heparan sulfate (glucosamine) 3-O-sulfotransferase 3B1)
- Il2ra (interleukin 2 receptor, alpha chain)
- Nab2 (Ngfi-A binding protein 2)
- Nxn (nucleoredoxin)
- Pcsk1 (proprotein convertase subtilisin/kexin type 1)
- Rab39b (RAB39B, member RAS oncogene family)
- Rnf10 (ring finger protein 10)
- Serac1 (serine active site containing 1)
- Spn (sialophorin)
- Sugp1 (SURP and G patch domain containing 1)
- Timm13 (translocase of inner mitochondrial membrane 13)
- Tmem225 (transmembrane protein 225)
- Zc2hc1a (zinc finger, C2HC-type containing 1A)
